Set: Zfp335
Species: Mus musculus (genes given as human orthologs)
Database: Harmonizome dataset JASPAR Predicted Mouse Transcription Factor Targets 2025
Link: https://ncbi.nlm.nih.gov/gene/329559
Set type: transcription factor
Association: target gene-transcription factor associations predicted using known transcription factor binding site motifs
Measurement: association by computational motif search

Genes (2500):
KRTAP4-5, SPIN2B, PRAMEF7, SYCP3, DEFA6, ZNF34, H2AL3, VN1R5, IFNA7, PRL, ZNF429, OR5P2, SSX4B, RNASE3, ALYREF, TCL1B, OR8K3, CSTA, SERPINA3, APOL3, UGT1A7, MAGEA10, KRTAP10-11, OR2AG2, OAS1,
CYP3A5, GSDMC, LY6S, LOC107987479, NAT8, SPOP, MRGPRX1, GZMB, OR4X2, SERPINB9, SIRPB1, OR10A3, MAGEB6, OR5B3, KRTAP4-3, HSD3B1, LILRB5, RDH16, FAM9B, SEC14L3, KRTAP13-3, CCL21, BCL2A1, KRTAP4-1, IRGM,
KLK1, SLC22A13, ZNF845, OBP2B, OR4C15, SPATA31F1, DNPEP, CES2, OR8G5, IFIT3, GBP6, SLC38A1, CDC5L, SMARCD3, LDB2, OR2T5, POTEA, CD209, TRIM5, DSPP, NLRP4, LOC112694756, SERPINA1, PRSS2, CLEC4C,
STK4, TAF7L, CHIA, CRB2, NLRP3, SPCS3, CDADC1, OR10AG1, DIS3L, DNAH7, GDNF, SLCO1A2, KLRC1, NUDT11, CSF2RB, GBP4, ZNF233, SLC22A9, RNF26, SERPINB3, LGALS3BP, SOAT2, CLEC2D, MINDY4, IFT70B,
PRSS23, PLIN4, PLCB4, ZNF780A, REG1B, TMEM132A, RIMBP2, SLFN11, UTP18, DPEP2, CDH17, SFT2D1, ACOT1, PPP1R2B, RTL8C, KRT6C, CS, KRTAP5-2, RAMAC, GSTM1, OR11H4, PTPRU, DUSP15, OR3A1, EIF1AY,
SGPP2, UGT1A3, RORA, ORM2, TCEAL6, SPDEF, OR2H1, SENP2, USP27X, GNPNAT1, SLC25A21, AADACL4, OR4A16, VN1R4, MMP28, PRELID3B, TPSG1, DNPH1, SEMA4A, MRGPRE, PRR33, MZB1, SELENBP1, MBTD1, MAB21L4,
LY6L, OR51V1, MMP1, MRGPRF, CALHM2, NCF4, CDH15, CYP4F8, WDR20, TMEM213, NPHP4, PNMA6F, TSEN2, EXOC3L4, CZIB, ACAA1, BDKRB2, ZNF747, KRT33A, DEFB124, HSPA8, GLT6D1, REL, KCNJ14, ADAM18,
NLRP1, ASB10, PPY, PDZD2, POLG2, PRR23B, GAL3ST3, DDX59-AS1, KLHL33, OR56B4, PGAM5, SLC6A20, GALNT18, PKN1, EIF3L, TACR1, PEX13, OR14C36, LEMD1, PARP10, MRPS34, ALPP, PLXNC1, KHDC1L, TIMM10B,
MPG, ANG, SLC60A2, COX5B, SPAM1, SGK3, FRMD8, TAS2R14, KPNA2, OR6N1, ZNF512, GLIPR1L1, GSDMA, S100A9, OR5H15, OR8H3, SFTPA2, ZNF724, SEZ6L, LEPROT, PANX3, TREX2, WFDC1, MYCN, AMBP,
DRC2, HOXA2, CEP70, CYP4F12, HSPA12B, EMD, RHBDF2, SBNO2, CDSN, CXCL10, PRKAR1B, TNNI3, LPAR5, TH, PTGES2, PLCH2, TLE6, MIEF2, HOPX, CDK3, CPT2, KLHL35, KIF19, H2BC26, KRTAP16-1,
NPSR1, ATG9B, KCNE5, UNC13D, UROC1, IL25, MXI1, SPAAR, INCA1, SERGEF, CCDC71, CLDN34, STAM, HAVCR1, SLC5A9, TPGS1, CYP2J2, NLRP9, CCL27, LHFPL7, OR2A14, SMIM24, DENND6B, TRPV5, KLHL38,
PODNL1, ISOC2, SAXO3, B3GALNT2, EEF1A2, DUSP12, SBK1, ACD, CYTH1, CCDC182, PITRM1, NPRL2, UNC93A, OLFM2, DGCR6L, SLA2, TEX264, PDIA2, PLA2G6, CD200R1, ZDHHC15, PRDM14, OBSCN, PSAPL1, FAM209B,
CUL7, MAP4K2, NAA15, CERS1, FAM228A, CHD6, MTERF1, ATP1A3, SERPINA6, PRICKLE1, OR11H7, EXOC3L1, PNPLA5, H4C15, CXCL3, HAUS1, ASDURF, KIF1C-AS1, SULT1C3, TFCP2L1, UBE2Z, KLRB1, VAMP8, IL36G, LEFTY1,
DPP9, CASC3, UBQLN1, INHBA, ALDH3B2, ZCCHC4, DOK4, LAS1L, FHIP1B, SLPI, ST6GALNAC6, DGKB, NAPSA, C1QTNF6, CYP2A7, SLC16A2, PEMT, FMR1, ACY3, LGALS1, TAC4, LUC7L, NHLRC1, STK25, CPLX1,
PHGDH, ALKBH3, SLC19A1, GPRC5A, IL11RA, HSPB7, ANGPTL2, ZC3H13, OR7A17, APBA2, NUDT16L1, OR6B3, CD300LF, DNAH17, SPATA32, TBC1D24, TMCO2, SULT2A1, STPG4, H2BC13, PARVG, TRHR, DNAAF5, SLC51A, FAM110A,
LCAT, TEDDM1, RAB44, OR2AJ1, LDLR, NME3, FBXO41, OR10AD1, ADAM22, AGBL1, MS4A6A, CNDP1, FUCA2, HSF4, HEMGN, NIFK, JPH4, DDX39A, CHRNA3, GABRA2, ZRSR2, ATP5PO, SLC6A8, OR5AN1, ACP3,
RASGRP3, MX1, YPEL3, COXFA4, CES3, TEKT4, MPND, STAP2, GNA15, GALP, TPH1, DUSP11, TGM2, HECA, CIITA, SCGB1C2, HDGFL1, TMBIM1, SLCO5A1, COPS8, DEGS1, CALML5, AKR1C1, FOXH1, GUCY2C,
OXR1, PCDH11Y, ANO7, H1-0, IKBKE, ZNF775, ORAI1, GDF15, ARFIP1, SYT8, TRIM17, H2AC25, CENPW, DNAH11, KLF14, TBXA2R, FGFR3, AMH, SKI, AKR1B10, CFC1B, CFAP410, RAB33B, PLCE1, HTRA4,
FZD7, RNF167, NTSR2, ACKR4, FRMD4A, MOSPD1, SOFU1, PSMC6, PSMD7, BCL9, LCORL, ASB7, PDGFB, PCDHB5, MRS2, CA6, C4A, SCO2, RBBP8NL, EIF5, OR10G2, DMPK, ALPL, PABPC4, DHDDS,
SRSF4, ZNF174, PRRX2, AP3D1, SLC35D3, PPP1R26, GLYAT, SMIM29, VILL, QTMAN, TYK2, DDX56, CLIP4, TGFBR3L, SLC6A17, PLA2G10, NOA1, MOGAT1, MUSK, RCSD1, KNG1, POLR2B, GOT2, DEFB119, LOC107985101,
ATP6V1E2, SRMS, MACROD2, PCCA, RBMXL1, TLN2, PPP2R5A, OR8D1, RPL28, VEGFB, CACNA1E, BHMT, CD247, CTSC, B3GNT7, ASPSCR1, RABEPK, GAD2, OR2A1, CNTLN, PCGF5, POLR1F, CTAG1B, UPK3B, RETNLB,
ADAT3, LRRC14B, IRF7, VWA5A, IL1RAPL2, PLAC9, AQP2, PLEKHH2, CYP27B1, PLD4, TACO1, RCAN1, RELB, PWP2, CPNE2, TMPRSS9, TTI1, RPRD1B, RALGAPA2, DPPA2, CIBAR2, SIGLEC9, ZNF335, ATP5MGL, ANKRD33,
ADAMTSL2, SLC6A18, LIF, EXOSC10, OLA1, PLCD1, MRPS14, GPT, LGALS3, GAS1, HSPA13, SLC25A23, TYRP1, CES1, BTBD9, ACOX3, NINJ1, PLCXD3, GPX4, PDHA1, RTP3, KCNMB3, PRR5, LRRC75B, KIF4A,
TYRO3, MTA2, MYORG, ITGA1, SYCE1, LGALS12, CPXM2, TMEM109, EPX, SOAT1, APH1B, SLC35F2, CHML, CD79A, SUMO1, SEMA3C, OPN3, TSSK1B, MTR, SEPTIN3, LIMS2, KLHL20, TENM4, MCL1, CYBRD1,
OR8S1, TRIM6-TRIM34, GGPS1, ZNF367, UGT3A2, TACC1, ACTRT2, CH25H, MORN2, PHF11, CCDC180, COQ5, RPP25, MROH2B, RWDD3, SLC25A2, MATN2, GPR155, UGT1A6, HADH, LAMA4, PKD2L1, FAHD1, HSD17B3, HACD4,
CYB5R3, GZMM, ZFP64, RNASE4, CYCS, MSANTD5, FGF9, CBY3, DSC3, IHH, LRRC58, NAT9, ATP5F1A, ABCB1, CALCA, TEFM, ENPP4, GPR139, METTL1, TMEM268, NUDT16, STARD7, GARNL3, IRF4, ERVFRD-1,
OVOL3, ITPRID1, FAM163A, NSUN6, VPS39, NRG4, APTX, RAB43, TMEM266, GPR37L1, SNAI3, RNFT1, PZP, CUTC, CORO2B, ZNF892, ASB14, JAGN1, PLPP6, SLC35E3, CLEC5A, ECI2, INKA1, COX14, GRHPR,
TESC, ANKRD55, PPP1R9B, KIN, ANKRD40CL, AGXT, ARID4B, DKK1, HSPB2, CDK14, NR1I2, ROPN1L, ATG4D, FAM229A, HTR7, ZNF583, WFIKKN1, NRXN3, QRSL1, RTN4IP1, CETN2, NSDHL, SPIC, CPA1, CCDC9,
SECTM1, RIBC2, OR4D10, OR9K2, SMC1B, RAB9B, ZMAT4, CATSPERG, RXYLT1, ANGPT2, TUBA3C, ERMAP, SETSIP, PRKCA, OR10X1, TMEM185B, ATP12A, MRGPRD, LYG1, DSG1, COMMD4, KRT7, AKAP17A, TIPE1, EPN3,
AGO1, LRFN3, DYNC2H1, DCUN1D5, PARP3, PIP5KL1, PTH1R, MARCO, TNFRSF10D, CD70, AIFM2, TGIF2, GALNT6, ETNK1, SWI5, TICAM1, CLIC1, CLPSL2, OR14A2, FMNL3, LIPE, PLPPR2, DLX4, CYSLTR1, PXMP2,
BCL7C, ODAD4, SLC12A3, RPL10L, ALPK3, DAPP1, TAS2R10, C1S, DPPA5, XKRX, DEFB4B, RBMY1D, QRFP, LURAP1, MYL3, ATP6V1B1, FYB2, CLDN18, CBLIF, FILIP1L, H2AC4, NXF2, UBAC1, KRTAP11-1, DNLZ,
STARD13, PNMA8C, THEMIS2, PDE2A, MUC6, ABLIM1, NOTO, CFAP126, RNASE12, PDIA3, CATSPER2, AVPR1A, HTRA3, DLL3, UQCRB, LYPD3, STAB1, GRAMD4, MFNG, RPH3AL, EXOC3L2, NR5A1, MUC17, DHX16, SLITRK3,
RHOC, HBQ1, CASKIN1, RGS7, TMEM81, SLC22A7, SELPLG, HID1, CCDC42, QTRT2, EPAS1, GALNTL6, AIF1, USP36, DSCC1, ACSM5, TMEM140, CRH, SUSD2, PHF14, ETFBKMT, SPATA31H1, FAM163B, THY1, UTP23,
ST6GALNAC4, RDH8, CHST12, TRIM47, GNAT3, GNPDA2, KRABD1, SELENOP, FOXR2, HOXC11, MAOA, FGFBP1, CACYBP, SLC37A4, RPL13A, CPLX2, CHD1, PRSS22, IKZF1, LRP3, BMX, NRN1L, PIEZO1, CSPG4, POU5F2,
PNRC1, GFOD2, TMEM97, STPG3, CIMAP1C, PTGES3, CEP350, TMEM59L, SMG5, EXOC6B, APOD, SYNJ2, SNX24, C1QL2, CTSE, SCGN, INTS2, KCNH8, RNF7, EPS8L2, LRP2, KLHL4, FGF11, TMEM45B, SLC16A10,
NTN5, HNRNPH2, ZNF648, LIMD1, FREY1, TTC33, KREMEN2, AGTRAP, NTRK2, RER1, MYH10, KLHDC7B, CHST3, GARIN5B, NCOA3, LMNB2, DDX18, ALG8, RELT, PAGR1, GPAT2, SH3RF2, LRCH4, FBXO24, PRDM7,
CCER2, CNKSR1, WDR72, GATM, CCT4, SLC26A1, LTC4S, TBX4, SLC22A1, CIMIP7, GPR146, OPRK1, IL4R, SARDH, BRINP2, CHAMP1, TBATA, ABCF3, UCP1, KLHL18, LENEP, ACTR10, DDX6, CLN8, MCM5,
HYAL3, RNF113A, LTA, VGLL4, ZC3H12D, DEFB121, RCOR1, TMEM179, PRRC2C, SLC17A5, NTN4, HOOK3, RBFOX1, CNDP2, MPP3, SIRT1, PML, ZSWIM8, GRID1, PRAG1, TEKT2, LHFPL3, FSD2, CATSPER4, ADGRG1,
DRC1, MSRA, GABRB3, SPTBN4, ACTR5, YWHAZ, CDH5, ARMC8, TRAIP, PDCD1, WNT5A, TMEM71, IZUMO2, TLR5, GK5, ALKAL1, CUEDC1, AHCY, LEP, IRF9, PALLD, SPATA20, LRATD1, MEIOSIN, CXCR2,
ZNF365, MYH14, ANTXRL, SGF29, DCX, HNMT, MYO1H, CAPN15, TMEM273, DPEP2NB, NAV2, SLFN12L, TMPRSS13, GADL1, CD19, VTN, YPEL2, SHANK1, ADCY8, ZNF474, ITPA, ZNF169, OR5V1, CEP15, SKP1,
DLG5, NFILZ, STAT5A, MEI1, GAS2L1, TBPL2, ETV5, COL4A4, COL4A3, TLE2, AMZ1, MIPEP, SLC71A2, PDXK, TRMU, MTAP, HOMER1, BECN2, COL11A1, AK7, NUSAP1, TRIP6, DHRS7, LMO7, NECAB3,
STMN3, PPID, FBXO31, LPAR1, PTPRG, FASN, TNNT3, UTP14C, ZNF627, TIGD5, CCDC154, MGAT5B, SLC22A4, TRAF3IP2, GIMAP5, SLC30A5, SPSB1, KLHL36, SPATA21, ARFRP1, IL12B, IRAK1, MYOC, CFAP52, CAVIN3,
HAMP, YJU2B, EFCAB14, RHOT1, ZBP1, DTWD2, WDR26, MANEA, NNT, TREX1, CCNT1, CFAP46, H1-1, AASDH, IL10RA, PTGES, GPR160, ZIC1, DMXL2, SUDS3, SYSRN, KRTAP3-1, GNMT, CLEC4A, HNRNPAB,
CCL19, MTFR1, EXTL2, CYP19A1, DLG1, DYRK4, CAP1, SLC30A7, HOMER2, DAO, THSD7B, IL16, SLC8B1, ZNF383, JAK1, RTL3, RFC2, NLGN4Y, KLHL7, EIF3G, NMRK2, CCDC80, MTX3, ZDHHC8, NANOS1,
POLR2G, SPATA31G1, LMAN1L, EFCAB13, MOB1B, TP53BP1, FIGLA, SDC4, SUGT1, PCNX3, RGS5, CAPZA1, DXO, TRIM26, OR51F1, MYOZ1, GPRIN3, MYBPHL, SEC61G, MRPL4, MAPDA, CEP85, ANO2, WHR1, RABGEF1,
DNAJC12, PAQR6, LRRC30, SGCA, SUMF2, SULT1A4, NOD1, CRB1, NEURL2, LDB3, HYCC1, ZCCHC12, ATP8B4, SIRT6, KRTAP3-3, TTC13, AADAT, CCL17, HS3ST3A1, LAD1, SLC8A3, BFSP2, C1D, TMEM216, GFRA1,
ARV1, SOS1, TF, HPD, ARL4A, TMEM150A, IGHMBP2, SAXO2, ABCA3, MRPL21, GPAA1, RCCD1, ANXA10, SYNGAP1, EFL1, PRKD2, ROM1, NPR2, LXN, IKZF2, SENP8, EML3, TRIM13, TNFRSF13B, E2F1,
ZSWIM2, CNOT6, C1QC, SH3BP1, ZNF593OS, HLA-DMB, CHIT1, RUFY4, PIEZO2, EFS, SKOR2, CCDC170, APOC1, EDA2R, RND1, MYO1E, NT5C1B-RDH14, KMT2D, CRLF2, GJC2, CCDC78, RGS6, NT5DC2, MAP3K11, HMOX1,
BAG3, TIMP4, DNAJB1, EVPL, TACC2, SLC9C2, PGAP1, LBP, TP53RK, DHX57, FGFBP3, GCA, TECR, CIMIP2A, DHRS13, PTGR1, OR56B1, TUSC2, DCUN1D1, TERT, SON, ZNF579, SAMD12, OR2L13, IGSF23,
ADGRG2, TAAR2, HS3ST1, CCT7, PAX2, COL20A1, SLC25A11, ARFIP2, DELE1, SCLT1, B3GAT2, LRRC4C, TNFSF15, GPR151, CCR7, PCK1, MRGPRG, LRRC25, EMILIN1, SERPINA2, USPL1, DNASE2, LAMC3, CELF6, COQ10A,
RIPOR3, HNRNPF, GRM8, NPS, LRRC61, PTGER1, CLTC, MON1A, CHEK2, BUB1B-PAK6, MKNK2, DNAJC15, USB1, TSKU, SBDS, ZNF319, CSTB, SFI1, PDCD4, FEM1C, ZSCAN21, ZNF551, WSCD2, HEYL, TTC19,
HIF3A, ZSWIM7, DKKL1, SLC22A5, GPC3, LCLAT1, GABRR2, DDX54, NSMCE1, ESCO2, PROSER1, NHLRC3, CAB39, SLAMF9, JPT2, TNNT1, WDR13, DLX1, TSR2, ENOX1, LYZL4, KDM5A, NKAPL, CATSPERD, PDE1A,
UBXN10, MBOAT2, TRPM8, SAXO6, COL8A1, LAMTOR4, HJURP, LINGO3, NOG, HADHB, SLC36A3, LAIR1, ZNHIT3, ADGRG4, PRPH2, HCAR3, ANGPTL6, NCK1, VPS26A, NSMF, VEPH1, GJA1, TRPT1, TRPM3, NUDT22,
MADCAM1, ANKH, SLC39A9, TMPRSS2, ITGB1, PDHX, CD52, GML, DYNC1LI1, BIN2, EHBP1L1, CACNG1, PKNOX1, IL12RB2, CFAP144, MOG, CENPN, OLIG1, PDLIM7, PPP1R15A, ERICH6, CCDC50, TCF19, LPP, KAT8,
TNFAIP6, RPP38, NRAS, TOMM20L, SSNA1, NARS2, CCHCR1, RIMKLA, EME2, AQP8, PIP4K2C, DBX1, NKD1, MPP4, PKMYT1, TMEM231, KCNAB2, LRRC8C-DT, ALS2CL, CDHR4, SYN1, CRABP2, GPRC5C, SPNS1, TMIE,
ESYT3, CDC20B, CARD6, GPRIN1, LIPT2, MYOF, TOP6BL, CALY, APP, TMEM88, EXOC3, LFNG, ZYX, FKBP15, SMARCC1, SLC31A1, CCDC24, CPA4, MATN1, PRSS57, DHX30, OR52W1, MLXIP, PACSIN1, SNURF,
TDRD12, TMEM52, NDC1, SH2D3C, SLC28A1, NLRX1, VEGFC, TMEM89, KPRP, ZNF605, H6PD, UBA1, SOD1, ANKLE2, IPO4, UBC, NNMT, CDCP2, UBE2Q1, ABCC6, HNF1A, SH3BP5, COMMD7, PIP4P1, MYO19,
BCO1, BPIFB1, SRRM3, KRTAP5-11, ITGBL1, PTPN6, ERC2, NDUFA3, SNX7, SLC6A5, LAX1, PIGW, SAXO1, TSSC4, MIURF, GPAM, NAP1L2, CLN3, CEACAM21, ADAT1, CC2D2B, OR5AL1, TNFRSF14, ASIC1, HAPSTR1,
POU4F3, BMPER, ZNF426, PRSS58, SAR1A, MAFF, OC90, ADRM1, RABL2A, FAM167A, CD300LD, TOX4, OSTN, CTLA4, PAQR4, KIF1C, MAP3K7, CANT1, XDH, CYB5R1, TMEM9B, OR52N4, TRMT10B, FNDC3B, MED11,
ARL5A, EIF4A3, CLPS, ADAMTS10, ZNF263, DNM3, TMEM64, OR13J1, EIF4ENIF1, PTGDR, NOP56, SYNRG, LOXL3, SLC38A4, KDM4C, PTPMT1, KNCN, LCE5A, TMCC3, OR10G9, CACNB3, MAGEB5, PABPC3, CEP131, ASIC2,
RPF2, ERO1B, ATP5F1C, OR2C1, TEX19, PARD3, OR2AP1, GALNT12, SNAI1, RPH3A, ASIC3, EIF4H, HIKESHI, PPP1R35, ARHGEF16, ST3GAL3, SLC22A8, INSIG2, PLA2G2E, MARK3, OR10S1, HPSE2, GPR45, PIK3R3, AWAT2,
OR2T7, FUCA1, EEF1AKMT3, NEIL2, HSPBAP1, PCBP1, SLC11A2, TIGAR, ENOX2, DSCAM, EDC3, CLDN25, SEMG2, CCDC68, TINAGL1, SMAP2, ALKBH1, ARL11, ST20-MTHFS, NSG2, TMEM69, PTBP2, FGF4, SLC25A44, TTC39B,
ADAM15, HORMAD1, NGLY1, MNDA, TBCA, TTC4, KCTD12, VPS52, CCDC159, NCOR2, DMAP1, RPS18, RNF208, AURKC, ABHD5, SMG9, TTF2, KCNIP1, TELO2, EPB41L3, SLC35E2B, GFER, VIL1, INSC, TTYH3,
USP50, CD300C, NOXO1, RLBP1, BLM, C1R, CA14, LMNTD2, TSLP, TRRAP, LONP1, ANPEP, ASS1, ENGASE, STX8, APOBR, NLRP10, ARHGAP11A, RAB19, FARP1, FBH1, ODAPH, FBXO17, COX15, QRICH2,
FCER2, SPARCL1, ACIN1, ACSS2, GGT7, MSX1, POU6F2, HS3ST5, OR7G2, OR4C45, NDUFB4, SYNDIG1, ANKRD16, TARBP2, APOL6, GDAP1L1, TGIF2LY, DNMT3B, LPIN3, LLGL2, ACKR1, SYNJ1, CHCHD2, MTPN, SSH1,
CCDC91, C2CD2, CLDN12, TECPR2, CERS6, CCDC34, NOL9, TAS1R1, CINP, CCDC32, FHIP2B, USP9Y, LRRC37A2, ACSBG2, LRIG1, PFAS, ACTR6, SMIM5, NEK10, OR52A5, RFWD3, SAMD15, GNGT2, OSER1, MYOM2,
ZSWIM5, NUTF2, DAPK2, MXRA8, PROC, SLC36A4, TNFRSF21, ZBTB35, UNC45B, CLU, SPOCK1, GABARAPL2, MFAP1, GPR143, NUDT19, SLC5A12, ZNF76, OR8J3, OR5AC2, TRUB1, MYRFL, CISD1, HBA2, SYN2, PNKD,
TRIM7, GPR149, SST, LIG4, GSG1, HERPUD1, ERN2, ABHD13, MAD2L2, NBAS, ALG11, WDR37, SDCBP2, BRIP1, ATP7B, RPS6KA2, GOLGA8B, SLAIN1, RAD9A, CSF2RA, LOC102724023, MAGOHB, CMTR2, BTC, LDOC1,
PRRG3, RUNX1, TRIM31, DPP4, SELENOK, MAT2B, ATP1A4, CHST9, UPK1B, SRSF10, WDR73, PDGFRB, PIN4, MYBPC2, ZFP2, LGSN, NT5C1A, COL17A1, DEGS2, LINGO2, CRYBA4, ZNF274, OR51S1, CHRNA4, AP4E1,
SCAP, CLDN3, GKN2, SRGN, PROP1, FAM246A, TTC22, ZNF628, EXTL1, DYNC1LI2, ATP2A3, SLC25A48, IFNAR2, CRYAB, MRPL33, THOC5, ATP6V1G3, CRYBG2, SLC25A34, DPT, MXD3, GUCA2A, IL17C, CHRNB3, ASPRV1,
GOT1L1, RAB4A, PTPRH, TPP2, NYX, PTPRCAP, EDN2, GABRP, PURG, CLIP3, RAPH1, ISY1-RAB43, NUP205, THG1L, PCMTD2, UPF2, ASCL2, ANKRD50, ALDH3B1, DHRS4L2, MRPL44, SCLY, WDFY1, TJAP1, GALNT9,
ORAI2, CRLS1, CMYA5, PDLIM4, TIFAB, HDHD3, TACSTD2, PPP1CA, NOXA1, KRT82, SHC3, ING3, PAXX, KCTD16, CALHM1, OAZ2, GTF2F1, CD37, TMF1, ERI3, CNOT10, HPS1, TMEM271, LINC02610, UBE4A,
DAZAP1, GATB, FAM240B, SNCAIP, BAIAP2L2, CCDC158, GPR75-ASB3, TMEM218, PAPPA2, FAM180A, GPR75, CD300LG, CBFB, LRRC73, BTBD6, OPN1MW3, PITPNA, PGM3, PRELID1, SLC10A7, GJB1, FOXA3, NCLN, INSYN2A, HDDC2,
DENND1A, SEC14L2, HGFAC, PABPC1L, LRRC31, ASB16, EHBP1, PRELP, HTR5A, RBM4B, RTL6, SLC68A1, DLGAP4, KIFC1, HS6ST2, EMP1, COX6A1, ZFHX2, TMEM62, NEK2, DES, ASAH2, SCIN, YY1, CNN1,
FYRD1, NME6, NME9, ELAVL2, E2F4, TMEM117, PCMTD1, RANGRF, INTS14, SHLD2, OR56B2, RNF170, FUOM, CYP4X1, NEIL1, NUTM1, CEBPD, PKN3, GIMAP8, FFAR4, TUBB4A, AFM, FFAR2, LIX1, GABARAPL1,
ATP4A, FKBP6, ATP5F1D, TEKTIP1, GGA1, BLVRB, CA8, KCNJ5, POLA1, FFAR3, ASIC5, SPIRE2, IKBKG, OR4D11, GRIK5, DNAH9, SYMPK, PASD1, CRYGS, FAM3A, FOXQ1, LYRM1, STMN4, FAM240A, TSPAN14,
CREG1, MYPOP, TRIM43B, AFG3L2, GRIK4, PITX3, MCPH1, COX18, SLCO4C1, PUF60, POMC, IL3, GPR88, OTUD3, ZNF655, CDH23, ADORA3, AMMECR1L, TMIGD3, NDUFAF6, ADAMTS13, ANKRD34A, CPNE6, XRN2, SORBS3,
FAM219B, HSD17B7, SCML4, ECE1, ONECUT1, INPP5E, HRAS, NLRP2, ASNS, KCNE1, HAPLN4, HECTD1, PEAR1, LCMT2, PCDHA6, MCHR1, KHDC4, BICDL1, CFAP90, SHISAL2A, CALR, NRGN, FBXO7, PCDH10, ARHGAP24,
BTBD19, CCDC83, MFAP4, TCL1A, SERPINE2, ECSIT, SEC23IP, SP140, UQCC2, FAM107B, OR5M3, ST7L, PHF19, LOC124905743, SPMIP2, AOC2, MAPK1, HHATL, SPAG11A, GPER1, FGF18, GNB3, MICA, RNF5, ALCAM,
OLIG3, FLYWCH1, DNAJC6, MICAL1, PVRIG, LZTS2, ZNF251, NGEF, ST6GALNAC5, SPART, OR2I1, DENND2C, ESPNL, FOXE1, KDM8, TRIM22, DAND5, PDE8B, TET1, BLOC1S5, FNDC3A, KRT72, SLC43A2, B3GALT2, LEF1,
NHLH1, TMPRSS5, DLEU7, YJU2, NAA80, NUFIP1, TMEM79, CCDC85B, DGUOK, RHCG, CDC34, SHARPIN, MCAT, GPBAR1, IRX2, MAF1, ECT2L, BBS2, TSPO, CILK1, NTN1, WNT2B, CCL28, PCNA, HDAC10,
DAAM2, ACSF3, CUEDC2, GNB1, VAMP5, TERF2IP, SHROOM3, KARS1, EIF1B, CUZD1, BOLL, TGM1, YEATS4, SERPINF2, CD163, TIMM10, TSPO2, MS4A3, RIPOR1, SKIC8, MTLN, ITGA8, SCUBE3, GADD45A, APOC3,
ETNPPL, SLITRK4, NXN, AMPD3, TECTA, FAM181A, NEUROG3, CSMD1, XRCC1, EFCAB11, SLC25A35, ISL1, TDP1, TBC1D10B, SERTM1, STC2, XKR8, PINLYP, DOK7, RPL10A, PLAAT3, STS, NUMBL, MORN1, ZDHHC23,
FAM20C, CORO7-PAM16, GTPBP10, ZFP82, GTPBP8, SLC39A3, GPR20, CCNB1, NRTN, PGAM2, CHADL, ABCC3, ACTRT3, PLEKHO2, SLC9A2, SLC12A9, AHNAK2, BLCAP, TRAPPC14, DAG1, SPATA13, MYADML2, SCN1B, BAHCC1, CLASRP,
EEF1D, UBQLNL, ERICH5, KCNK4, MORC3, MORC4, PROM2, RXRA, PPRC1, DIO3, THRSP, NAA10, RSPO1, PDE6B, ARHGAP4, TEX9, LSG1, SLC1A4, UFL1, FAAP100, CFI, SLC25A33, DDRGK1, CER1, PREB,
RPL5, CCL24, NGF, NEK4, CBFA2T3, GEMIN4, GPRC5D, SAYSD1, IL23R, KANSL1, SERPINF1, STAU1, SLC25A41, ZBTB45, OAS3, IVNS1ABP, ARHGAP19, KIAA0040, LINC02762, SLC17A2, KLHL17, NUP62, IFI30, COL6A1, HMCES,
RPS21, PROSER2, TADA1, TBC1D10C, ACO1, ATP2C1, TMEM154, QSOX1, MMP9, LOXL4, PSAT1, ADAMTS17, ASGR2, ITGB1BP2, NEMF, MS4A18, F8A1, SPOCD1, AADACL3, ALKBH4, OR52H1, FGF21, TNFRSF13C, LRWD1, SERTAD1,
ARHGAP5, OTOR, RIC3, PI4KA, PTHLH, HSD17B2, CPSF4L, ACAD11, ACAP2, CD22, TTPAL, USP53, BSN, CNTN5, SPI1, DEPP1, RTL5, BRDT, CEACAM16, CEP78, PNPT1, BYSL, DPY19L1, PWWP3A, BCL2,
KCTD14, ALDH3A1, SMIM17, KLK6, CCDC179, P2RY13, PCDHGA5, IL21R, CACNA2D1, FXYD3, LGR6, GLCE, PCBD1, DUX4, FGD3, LAPTM5, RPL7L1, HTR3B, STK39, ACTA2, CC2D1B, OR10H2, DNAAF11, H2BC4, EXOC1L,
IL24, COL27A1, LSM5, TBX2, MS4A7, RNASET2, TNFRSF25, PAXBP1, CDHR1, ESYT1, TUBA8, ENDOU, CLPX, ABHD17C, BCKDK, PLOD1, NPAS4, AGPAT2, PADI4, LOXL1, AMIGO3, KRT73, CCNE1, TMEM74, ADAMTSL4,
HMGA1, SH3BGRL3, TEF, KRT23, RTN2, PRODH2, URM1, VWA5B1, ADAMTS7, CD5, P2RY4, HAAO, USH1C, ISM2, PANX2, POLR2D, SCIMP, INSRR, SH3D19, ABO, ZNF449, RD3, ABRAXAS2, LINS1, KICS2,
SPMIP5, CSNK2A2IP, NOTCH3, TCAP, MAN2A1, IGFBP7, ACTR1B, ZNF654, CHRM4, TNS2, KIF2C, SLC16A4, CRYM, VPS4A, GOLM1, UNC50, MYLK3, EMP2, OR2AK2, HAGHL, SRRM4, HS3ST4, RNF222, PPP1R12B, PRDX5,
HRC, HMX3, FBXL15, CYP26A1, MKI67, ARHGEF10L, COA5, ALS2, PPP1R1C, SCARB1, HYAL2, ABCC4, OR6C6, AASS, HLA-DRA, OPCML, GIPR, CADM2, TAS2R60, SLC49A4, PPP3CA, IFT43, GCHFR, SLC38A7, UBA52,
VAV3, PPIE, NPBWR1, ITM2A, STXBP5L, TSPAN31, AGPAT1, HNRNPH1, ASCL5, RASIP1, MYL7, RAC2, SAMM50, ROBO2, CNN2, GFAP, HES5, ALOX15, KLF12, SPSB2, MAX, C1QTNF1, DMKN, BBLN, SEPTIN12,
ENO4, CSF1R, ABCB9, TRAPPC8, WBP2, CRYBB1, AQP9, LYG2, RNLS, FRZB, ZKSCAN1, DHRS7C, CLCA2, KCNH1, NCKAP5, SGIP1, ZFP37, OR4E1, ATG101, CDK17, RGL3, SH2D7, TNKS, TTC39A, CXXC5,
GRHL3, CD4, CD6, ZDHHC17, SMARCA2, PIK3AP1, MRPL37, ABCB10, MS4A5, LAMTOR1, HSPA12A, RDH5, PES1, VGLL2, WDR83OS, CMA1, TBCE, PANK2, KY, CARMIL2, TENT5D, CFAP73, B4GALNT2, PSMG3, ISL2,
WFDC5, F12, SERPINB10, TUBB, EREG, MRPL49, ARIH1, HSPB9, JPH3, DYRK3, SMCO3, MAP2K6, OR52B6, TJP3, PER1, WDR5B, BRINP1, TNFSF10, CCDC141, VSTM2B, PSMA6, CKB, TLR8, FAU, SLC41A1,
ARMC3, APOBEC1, SLC35F4, CDCA4, BTN2A2, TMEM108, CACUL1, MISP, MS4A15, RBM5, TLX1, ARHGAP30, SLC6A9, COL1A1, MEOX1, SAMD9L, TRARG1, ENO1, SH3GLB2, RNF112, SEC22C, ITLN1, HOXD12, MED4, AMPD2,
ESPN, CRYL1, FETUB, LRRC59, GSKIP, NANOS3, MED21, EDA, PIGS, GPR4, PLEKHD1, ASRGL1, SHQ1, SLC17A1, SERPINB5, POU4F1, TSPAN13, HNRNPL, TMEM130, REST, VNN1, ULK2, CTNNA2, CALCRL, RSAD1,
PLSCR3, RABL6, FLCN, SGMS2, STEAP3, ITIH6, ETV2, RSPH3, PIKFYVE, SUSD3, RAB17, TMEM25, GUK1, GGACT, MAP6D1, SCAMP4, SLC48A1, ELOVL6, HTRA1, ATRN, TMEM278, ELMO2, ENPP6, EDAR, BTBD8
